ZNF562 (zinc finger protein 562)
Homo sapiens, ChEA3 tissue library, ovary

Content: genes co-expressed with the factor in samples of this tissue

Co-expressed genes (300):
RPAP2, MIPOL1, KIAA1328, NOPCHAP1, ASB3, BLOC1S6, CLN5, FAM241A, SOD2, FRK, MTND6P8, ADAMTSL3, NXNP1, YIPF4, SERTAD4BP, MAB21L3, ZNF506, TBC1D8B, IGHVII-30-43, C12orf76, FAM228B, HLA-DQA1, FSIP2, ARMC10, ASTN2,
RP11-93O17.2, BCL2L15, NUPR1, CCDC125, STK33, HNRNPA1P54, PCDHA4, AL596220.1, KLRD1, CFAP69, NECTIN4-AS1, TRAPPC3L, OPHN1, ZNF426, ZNF26, SCAI, ZSCAN30, AL691477.1, RASEF, GNRHR2, RP11-124L9.2, MORC4, MYLK3, HELB, ACTR3BP2,
CCDC122, TCAF2, RP11-536C10.3, AC093826.1, OR10C1, AC008565.1, RP11-814E24.1, ZNF844, ODF2L, CDKL5, L2HGDH, INTU, ZNF124, AC007347.1, AC092933.4, SKINT1L, TOGARAM2, CHP2, ZC3H11D, AC004022.8, REXO1L1P, PDE12, SLC35E3, PCSK5, MTCYBP15,
NEGR1, CYB5R5, ZNF791, ZNF440, SFT2D2, TMEM45A, RP11-281B1.2, WDPCP, FDPSP3, MTND2P20, APOL4, MTND2P22, RP11-592N21.1, CTD-2651B20.5, MTND5P17, AC144838.2, SAG, ACADSB, CTD-2301A4.1, ZNF268, ABCC9, MTND5P23, CT476828.21, CT476828.5, ZBTB25,
RP11-959F10.6, CTD-2557P19.4, ADAMTS4, BORCS8, FAM221A, IL34, ADAM32, MPTX1, EPB41L4A, AGO3, RP11-666O2.4, ZBTB8A, CTC-250P20.1, ZNF585B, UBXN2A, AC073657.1, CYSLTR1, ZNF627, SLC38A6, SRD5A1, ZNF283, AC073333.1, COQ6, RP11-500M8.6, NEDD4,
MYZAP, RP11-59E19.3, PPP1R26P3, RP11-68D16.2, MTND2P33, UGT1A5, MTCO1P49, SMAD2, ZNF519, AC018717.2, AC013399.3, CCNT2P1, RP11-484L7.2, SPATA31E2P, ABRAXAS1, ZNF66, AC131263.1, PABPC1P6, TMEM106B, ARL2BPP7, KANSL1L, METTL2B, ATP9B, KPNA5, PABPC1P12,
RP11-234B24.5, AC007326.1, GABPB2, MTND2P18, RP11-7G12.2, RP11-417J1.3, NEFMP1, C4orf36, MTND2P7, SLC4A1APP2, CTA-369K23.1, AC009060.1, AC004824.1, AC004824.2, NNT, GNAT1, PARP15, CT476828.20, RP11-776A13.2, ZNF37BP, OR5W2, AC090154.1, TMEM192, GNMT, TIGD1,
IFT81, MROH7, MTND5P29, SSTR2, DPPA4, TRIM72, MTCO1P47, AC114812.5, TMEM212, CFAP53P1, RP11-68E19.1, AL132640.1, AL354828.2, LRRC57, CTBP2P5, AC007618.3, SYT5, AC005154.7, ZNF37A, FAM219B, MTCO3P39, KLHL24, RP11-361M4.1, MTND5P18, RP11-344N17.12,
CCT6B, SPTLC3, PEX26, MTND2P19, DDHD1, L3MBTL2, ZNF264, FMO10P, RP13-977E11.1, PPEF2, ZNF493, LCLAT1, RP11-362I1.2, MTND4P1, CYP3A5, CTB-159G17.3, MTND6P2, CH507-236L23.5, SLURP1, PPIP5K2, MTND2P4, POU2AF1, CCDC200, SGO1P2, RIMBP3,
MTND6P20, MED15P7, DUX4L19, RP11-271K11.1, SLC35A3, EPC1, BTBD19, CYB5R4, B4GALNT2, RP11-15J10.9, MPV17L, RP11-1217F2.17, ATP10B, ZNF101, ZNF43, MTND5P24, RP11-335L23.2, RP11-740C1.2, AC008072.1, RICTOR, MTND6P15, NDUFV3, RP1-223H12.5, PEAK1, RPS6KA5,
SENP7, MTATP6P14, HOOK3, REG1CP, NPM1P40, IGHVIII-13-1, MRPL42, GLYCAM1, DNAJC10, MTND1P24, ZNF561, RP11-111M22.2, NRSN1, TOR1AIP2, SPINK9, RP11-1217F2.18, SUGT1, AC109815.2, SLC1A6, WBP1LP6, LDHAL6CP, ZNF829, MTND2P13, LRMDA, AC007204.3,
ZNF681, C17orf75, MTND6P25, FGF13, TAF8, PIPSL, MTND6P14, KCNJ6, LYRM7, TRIM69, MTND5P30, ZNF445, AC062016.2, HHLA2, ZNF382, RO60, RP11-74M13.4, RP11-566K19.12, EIF2AP4, SRD5A2, ZNF254, AC010967.1, PFKFB1, YAF2, HBP1
